autosomal dominant cutis laxa 3
Danio rerio, Alliance of Genome Resources disease annotations

An autosomal dominant cutis laxa characterized by thin skin with visible veins and wrinkles, cataract or corneal clouding, clenched fingers, pre- and postnatal growth retardation, moderate intellectual disability, and a combination of muscle hypotonia with brisk muscle reflexes that has material basis in heterozygous mutation in the ALDH18A1 gene on chromosome 10q24.

Identifier: DOID:0070131
Synonyms: ADCL3
Parent terms: is a autosomal dominant cutis laxa
Evidence codes: IEA electronic annotation

Associated genes (1):
- aldh18a1 (aldehyde dehydrogenase 18 family, member A1): implicated via orthology, IEA based on ALDH18A1 (Hsa)
